# Influenza A virus (A/Shanghai/02/2013(H7N9)) hemagglutinin (gene: HA)

Organism: Homo sapiens
Source: Enrichr library Virus-Host PPI P-HIPSTer 2020
Set type: human proteins that interact, or are predicted to interact, with a virus or viral protein
Resource: http://phipster.org/

Genes (53):
- APP (amyloid beta precursor protein)
- ARHGEF4 (Rho guanine nucleotide exchange factor 4)
- ATM (ATM serine/threonine kinase)
- B2M (beta-2-microglobulin)
- BAG3 (BAG cochaperone 3)
- CD101 (CD101 molecule)
- CD200R1L (CD200 receptor 1 like)
- CD7 (CD7 molecule)
- CD8A (CD8 subunit alpha)
- CD8B (CD8 subunit beta)
- ESR1 (estrogen receptor 1)
- FN1 (fibronectin 1)
- GPA33 (glycoprotein A33)
- GRB2 (growth factor receptor bound protein 2)
- HAPLN1 (hyaluronan and proteoglycan link protein 1)
- IGSF3 (immunoglobulin superfamily member 3)
- IGSF8 (immunoglobulin superfamily member 8)
- KIR3DS1 (killer cell immunoglobulin like receptor, three Ig domains and short cytoplasmic tail 1)
- LILRB1 (leukocyte immunoglobulin like receptor B1)
- LILRB2 (leukocyte immunoglobulin like receptor B2)
- MPZL3 (myelin protein zero like 3)
- MXRA8 (matrix remodeling associated 8)
- NPM1 (nucleophosmin 1)
- PABPC1 (poly(A) binding protein cytoplasmic 1)
- PIK3R1 (phosphoinositide-3-kinase regulatory subunit 1)
- PILRB (paired immunoglobin like type 2 receptor beta)
- PKM (pyruvate kinase M1/2)
- Q6P2N6
- SCN2B (sodium voltage-gated channel beta subunit 2)
- SFN (stratifin)
- SRC (SRC proto-oncogene, non-receptor tyrosine kinase)
- STAT1 (signal transducer and activator of transcription 1)
- STAT3 (signal transducer and activator of transcription 3)
- STMN4 (stathmin 4)
- TBP (TATA-box binding protein)
- TPM4 (tropomyosin 4)
- TTN (titin)
- TUBA1A (tubulin alpha 1a)
- TUBA1B (tubulin alpha 1b)
- TUBA1C (tubulin alpha 1c)
- TUBA3C (tubulin alpha 3c)
- UBC (ubiquitin C)
- VARS1 (valyl-tRNA synthetase 1)
- VCAM1 (vascular cell adhesion molecule 1)
- VPREB3 (V-set pre-B cell surrogate light chain 3)
- VSTM2B (V-set and transmembrane domain containing 2B)
- VSTM4 (V-set and transmembrane domain containing 4)
- YWHAB (tyrosine 3-monooxygenase/tryptophan 5-monooxygenase activation protein beta)
- YWHAE (tyrosine 3-monooxygenase/tryptophan 5-monooxygenase activation protein epsilon)
- YWHAG (tyrosine 3-monooxygenase/tryptophan 5-monooxygenase activation protein gamma)
- YWHAH (tyrosine 3-monooxygenase/tryptophan 5-monooxygenase activation protein eta)
- YWHAQ (tyrosine 3-monooxygenase/tryptophan 5-monooxygenase activation protein theta)
- YWHAZ (tyrosine 3-monooxygenase/tryptophan 5-monooxygenase activation protein zeta)
